GO term: positive regulation of IP-10 production
Species: Sus scrofa
Database: Gene Ontology annotations
Description: Any process that activates or increases the frequency, rate, or extent of production of IP-10.
Identifier: GO:0071660
Synonyms: positive regulation of chemokine (C-C motif) ligand 10 production; positive regulation of CXCL10 production
Parent terms: is a positive regulation of chemokine production; is a regulation of IP-10 production
Regulates: positively regulates IP-10 production
Aspect: biological process
Evidence codes: IEA electronic annotation

Genes annotated directly (2):
- MAVS (mitochondrial antiviral signaling protein): involved in, IEA
- DHX35 (DEAH-box helicase 35): involved in, IEA
